Organism: Rattus norvegicus
Source: Alliance of Genome Resources disease annotations
Evidence codes: IEA electronic annotation

Associated genes (1):
- Sord (sorbitol dehydrogenase): implicated via orthology, IEA based on SORD (Hsa), Sord1 (Dme), Sord2 (Dme)

Disease: autosomal recessive distal hereditary motor neuronopathy 8
An autosomal recessive distal hereditary motor neuronopathy characterized by onset of distal muscle weakness mainly affecting the lower limbs and resulting in difficulty walking and that has material basis in homozygous or compound heterozygous mutation in the SORD gene on chromosome 15q21.
Identifier: DOID:0081427
Synonyms: distal hereditary motor neuropathy, autosomal recessive 8; HMNR8; sorbitol dehydrogenase deficiency; sorbitol dehydrogenase deficiency with peripheral neuropathy; SORDD
Parent terms: is a autosomal recessive distal hereditary motor neuronopathy; is a Inherited Peripheral Neuropathy
